Relations of Homo sapiens GYS2 in MSigDB transcription factor motif sets, through Pathway Commons

GYS2 has its expression controlled by HNF4A; LEF1.